Organism: Homo sapiens
Source: ChEA3 tissue library, colon
Content: genes co-expressed with the factor in samples of this tissue

Co-expressed genes (300):
CENPF, NUP205, TOPBP1, DCLRE1A, ANAPC1, TMPO, USP1, XRCC5, PDS5A, MATR3, AHCTF1, NUCKS1, NUF2, ICE1, ASPM, DESI2, CUL4A, KNL1, CAPRIN1, TOP2A, BCLAF1, TOP2B, SET, DHX9, NUP133,
EXOC5, IPO5, KIF11, IARS1, CFAP97, BAZ1B, ECT2, INTS7, NEDD1, TASOR2, UTP20, BRD7, H2AC21, SRSF1, TOMM70, CKAP5, GPR180, CDK1, H4C14, CCDC43, GINS1, ZNF146, NUP155, H3C15, H3C14,
NAA15, EPRS1, SMC3, UHMK1, HAUS6, TPR, SF3B3, PRC1, BLTP2, XRN2, XPO1, CENPE, TSEN15, DDX21, H2AC20, CHD1L, TPP2, FAM20B, ZNF367, ABCB10, HDGF, XPOT, EXO1, KIF14, VSNL1,
H2AC14, XPO4, PTPN11, RANBP2, KDM1A, CAND1, SKP2, H2AC18, POLR1B, PLK4, BLM, ZNF770, WDR3, RYK, TNPO3, H2BC9, ZNF24, SUPT16H, MIS18BP1, DTL, H4C11, XPO5, CCSAP, CSE1L, TGS1,
SERBP1, FBXO45, MCTS2, HACD3, DNM1L, H2AC16, NSD1, GMPS, GTF3C3, ZZZ3, NUP50, UTP25, RP11-598P20.3, RBAK, RACGAP1, SMARCAD1, H2AC15, LRPPRC, CCT3, CCT5, HNRNPU, RPL12, MAP3K4, THAP12, MASTL,
TYW3, RBM27, H2AC17, PAXIP1, TCF20, DLGAP5, PHKA1, BUB1, TXLNG, ATMIN, ABCE1, RPE, DCTN4, ZNF443, MTMR12, TMX2P1, RP11-381E24.4, AGGF1, CDCA7L, KIF24, RPRD1A, SMC4, WDR43, EIF4B, ZNF12,
KLHL23, TRIP12, POLR2M, NCBP1, HNRNPF, BARD1, SMC2, CDC7, ZMYM1, WDHD1, RAP2A, RNF6, NAA25, DNA2, STARD7, NARS1, TNPO1, SPAG5, CANX, RBM12, MCM10, ZNF670, LMNB1, ZNF887P, MAP3K7,
TFAM, OPA1, NUP160, STIL, EIF3A, GPSM2, UBA6, TARS1, WDR36, H3C7, TTF2, TSN, TMED8, ZBTB41, FKTN, ANKRD61, THNSL1, CBFB, EFTUD2, ARHGAP11A, IPO7, PGAM5, FBXO28, H2AC4, HSPD1,
CDC40, CLPX, SELENOI, MAD2L1, NEK2, RP5-862P8.2, SRPK1, CCNA2, CHEK1, ADAR, NBAS, POLR2B, CHML, CTD-2124B8.2, RLIM, H2BC17, TRIM37, CDCA2, SRRD, UCK2, THUMPD3, INO80, RFC3, ZSCAN29, TAF5L,
KDM3B, HNRNPR, LRRC58, MAK16, STT3B, SMARCC1, HECTD1, IARS2, IQGAP3, PDIK1L, NCAPD3, SASS6, ILF2, LSM11, DYNC1H1, RFC1, FANCD2, CEBPZ, CKAP2, RRM1, SEPHS1, PDCD2, RPS6, H2AC7, SRSF3,
H2BC10, DHX8, TTK, ZFP62, CDC27, VN1R81P, UTP18, NEMP1, H3C2, H3C10, MED13, H2BC21, GEMIN5, SLC39A6, H4C4, RIF1, RRP1B, ECPAS, CHD4, KIF21A, UBE3C, MCM3, KIF4A, KPNB1, FAM199X,
U2SURP, H2AC13, PARP1, PARPBP, TLK2, H3C4, GTPBP4, GAS2L3, MSH6, SNW1, DDB1, WDR75, BRCA1, GTF3C4, NCAPG, MLH3, BAG5, LENEP, RPL7L1, GATC, CUL1, SOCS7, NIFK, RBBP8, POLR1A

Transcription factor: POGK (pogo transposable element derived with KRAB domain)
